# rhombomere 3 morphogenesis

Organism: Danio rerio
Source: FishEnrichr library Phenotype GeneRIF
Set type: genes linked to the term through PubMed papers that mention both

Genes (18):
celf2, crip2, cyp26c1, egr2b, fgf3, fgf8a, gas7a, hnf1ba, irx1b, irx7, lfng, meis1b, mfng, mib1, mycn, rfng, spry4, wnt3a
